# acrokeratosis verruciformis

Organism: Drosophila melanogaster
Source: Alliance of Genome Resources disease annotations
Evidence codes: IEA electronic annotation

A keratosis that has material basis in mutations in the ATP2A2 gene.

Associated genes (1):
- SERCA (Sarco/endoplasmic reticulum Ca(2+)-ATPase): implicated via orthology, IEA based on ATP2A2 (Hsa)

Identifier: DOID:0050606
Synonyms: acrokeratosis verruciformis of Hopf; AKV; Hopf acrokeratosis verruciformis; Hopf disease
Parent terms: is a autosomal dominant disease; is a keratosis
